Organism: Homo sapiens
Source: miEAA, GO Annotations indirect mature

microRNAs (39):
- hsa-miR-103a-3p
- hsa-miR-125a-3p
- hsa-miR-149-5p
- hsa-miR-15a-5p
- hsa-miR-15b-5p
- hsa-miR-16-5p
- hsa-miR-195-5p
- hsa-miR-1972
- hsa-miR-22-3p
- hsa-miR-383-3p
- hsa-miR-3934-5p
- hsa-miR-3978
- hsa-miR-423-3p
- hsa-miR-424-5p
- hsa-miR-4318
- hsa-miR-4447
- hsa-miR-4472
- hsa-miR-4476
- hsa-miR-4480
- hsa-miR-4525
- hsa-miR-4665-5p
- hsa-miR-4723-5p
- hsa-miR-497-5p
- hsa-miR-5010-5p
- hsa-miR-5698
- hsa-miR-625-5p
- hsa-miR-6814-5p
- hsa-miR-6838-5p
- hsa-miR-6870-5p
- hsa-miR-6876-5p
- hsa-miR-6894-5p
- hsa-miR-7111-5p
- hsa-miR-7114-5p
- hsa-miR-7154-3p
- hsa-miR-764
- hsa-miR-765
- hsa-miR-766-5p
- hsa-miR-7847-3p
- hsa-miR-92a-2-5p

microRNA set: regulation of histone methylation (GO:0031060)
